# Testicular Neoplasms

Organism: Rattus norvegicus
Source: Rat Genome Database disease ontology annotations
Evidence codes: ISO sequence orthology

Tumors or cancer of the TESTIS. Germ cell tumors (GERMINOMA) of the testis constitute 95% of all testicular neoplasms.

Genes annotated directly (19):
- Alox12 (arachidonate 12-lipoxygenase, 12S type): ISO PMID:14767568
- Atf7ip (activating transcription factor 7 interacting protein): ISO from CTD PMID:20543847
- Bap1 (BRCA1 associated deubiquitinase 1): ISO from CTD PMID:25231345
- Ccna1 (cyclin A1): ISO PMID:15800920
- Ccnd2 (cyclin D2): ISO PMID:15800920
- Cdkn1b (cyclin-dependent kinase inhibitor 1B): ISO PMID:11376116
- Dmrt1 (doublesex and mab-3 related transcription factor 1): ISO from CTD PMID:20543847
- Ercc1 (ERCC excision repair 1, endonuclease non-catalytic subunit): ISO from CTD PMID:19956886
- Ercc4 (ERCC excision repair 4, endonuclease catalytic subunit): ISO from CTD PMID:19956886
- Fgf9 (fibroblast growth factor 9): ISO from CTD PMID:33172093
- Gstm1 (glutathione S-transferase mu 1): ISO PMID:18162130
- Kitlg (KIT ligand): ISO from CTD PMID:19483681
- Klk10 (kallikrein related-peptidase 10): ISO PMID:11920956
- Mgmt (O-6-methylguanine-DNA methyltransferase): ISO PMID:12483540
- Pcna (proliferating cell nuclear antigen): disease progression, ISO PMID:7474604
- Plaat3 (phospholipase A and acyltransferase 3): ISO PMID:11526504
- Rnf4 (ring finger protein 4): ISO PMID:14644130
- Smad1 (SMAD family member 1): ISO PMID:17967875
- Smad5 (SMAD family member 5): ISO PMID:17967875

Further genes annotated to more specific terms (190):
4930474N05Rikl, Abcc5, Ace, Akt1, Akt2, Aldh7a1, Alox12b, Alox5, Apbb2, Arid5b, Arl5c, Arpc1a, Atg4b, Atp11c, Atp2a1, Auts2, B3galt5, Bcl10, Birc2, Birc3, Birc5, Birc6, C1s, C4h12orf71, C5h1orf94,
Cacybp, Camsap3, Cchcr1, Cct2, Cd109, Cdc123, Chaf1a, Chd1, Ciao1, Cp, Cul2, Dazl, Dcun1d1, Ddb1, Ddx47, Ddx54, Ddx6, Dennd3, Dgkz, Dicer1, Dis3l, Dmd, Dnaja1, Dnm2, Dpy19l2,
Dus3l, Eif2s2, Eif4b, Eif6, Elp5, Engase, Ergic2, Ero1b, Exosc10, Fancm, Fcgr3a, Fcgrt, Fgd4, Fgfr3, Fggy, Fn1, Fubp1, Fyb1, Gabrr1, Gcnt1, Gnas, Grip2, Gsto1, Gstp1, Hacl1,
Haus6, Heatr3, Hgf, Hpgds, Hsp90ab1, Icoslg, Ift81, Ik, Il17rb, Il2rb, Irak1, Itgae, Itgb4, Kdm3b, Kdm5b, Kit, Klhdc4, Klhl1, Lama1, Lonp1, Lrch4, Macf1, Mad1l1, Marf1, Mdc1,
Med12, Med23, Mertk, Mfn2, Mia2, Mif4gd, Mindy3, Mlkl, Mmp2, Muc17, Myd88, Myo3a, Myom3, Naip6, Ncapd2, Neb, Nipbl, Nptxr, Ntng1, Nup62cl, Obscn, Osgin2, Otop1, Otub1, Parp6,
Pde2a, Pgam5, Pitx1, Pkmyt1, Pola1, Pou5f1, Ppp1r10, Prdm14, Prkd3, Prodh1, Ptcd3, Ptpn11, R3hcc1l, Rad51ap1, Recql4, Rfwd3, Rgs4, Rnf19b, Rps23, Rptor, Sall4, Sat1, Scn7a, Selenoi, Slc16a9,
Slc35b4, Slc35e1, Slc39a7, Slc9a6, Slco1b2, Smarcad1, Snrpa1, Spam1, Stau2, Stk11, Sycp1, Tbc1d15, Tcf19, Tdg, Tead2, Tectb, Tenm3, Tert, Thoc5, Tox4, Tpgs2, Tpte2, Trdmt1, Trip12, Trmu,
Troap, Tusc3, Uba3, Usp34, Usp9x, Vangl1, Vars2, Vhl, Vps72, Zar1l, Zc3h7a, Zfp384, Zpbp, Zwilch, Zyg11a

Identifier: DOID:9004207
Synonyms: neoplasm of testis; Rete Testis Tumor; Rete Testis Tumors; Testicular Neoplasm; Testicular Tumors; testis neoplasm
Parent terms: is a testicular disease; is a Male Genital Neoplasms; is a Endocrine Gland Neoplasms
Child terms with annotated genes: testicular cancer (174); Testicular Germ Cell Tumor (182); Testicular Teratoma (1)
